# tRNA dimethylallyltransferase activity

Organism: Mus musculus
Source: Gene Ontology annotations
Aspect: molecular function
Evidence codes: IBA biological aspect of ancestor; IDA direct assay; IEA electronic annotation; ISO sequence orthology

Catalysis of the reaction: adenosine(37) in tRNA + dimethylallyl diphosphate = N(6)-dimethylallyladenosine(37) in tRNA + diphosphate.

Genes annotated directly (1):
- Trit1 (tRNA isopentenyltransferase 1): enables, IDA PMID:23289710; IEA; IBA; ISO

Identifier: GO:0052381
Synonyms: dimethylallyl-diphosphate:tRNA dimethylallyltransferase activity; tRNA N6-adenosine-37 dimethylallyltransferase activity
Parent terms: is a transferase activity, transferring alkyl or aryl (other than methyl) groups; is a catalytic activity, acting on a tRNA
